Set: Positive Regulation of NK T Cell Activation (GO:0051135)
Species: Homo sapiens
Database: Enrichr library GO Biological Process 2026
Set type: genes annotated to a Gene Ontology biological process
Resource: http://www.geneontology.org/

Genes (9):
HSPH1 IL12A IL12B IL12RB1 IL12RB2 IL18 IL23A IL23R RASAL3
